autosomal dominant nonsyndromic deafness 12
Rattus norvegicus, Alliance of Genome Resources disease annotations

An autosomal dominant nonsyndromic deafness that is characterized by prelingual onset and mid-frequency hearing loss and has material basis in mutation in the TECTA gene on chromosome 11q23.

Identifier: DOID:0110544
Synonyms: autosomal dominant deafness 12; autosomal dominant deafness 8; autosomal dominant deafness 8/12; AUTOSOMAL DOMINANT NONSYNDROMIC HEARING LOSS 12; DFNA12; DFNA8
Parent terms: is a autosomal dominant nonsyndromic deafness
Evidence codes: IEA electronic annotation

Associated genes (1):
- Tecta (tectorin alpha): implicated via orthology, IEA based on TECTA (Hsa), Tecta (Mmu)
